Dactylopsila trivirgata: curated Gene Ontology annotations
Source: UniProt-GOA
Evidence codes: ISS sequence or structural similarity

NADH dehydrogenase (ubiquinone) activity (molecular function, GO:0008137)
- MT-ND4L (NADH-ubiquinone oxidoreductase chain 4L): enables, ISS

mitochondrial inner membrane (cellular component, GO:0005743)
- MT-ND4L: located in, ISS
- MT-CYB (Cytochrome b): located in, ISS

respiratory chain complex I (cellular component, GO:0045271)
- MT-ND4L: part of, ISS
